microRNA set: Carcinoma Non-Small-Cell Lung
Species: Homo sapiens
Database: miEAA, MNDR precursor

microRNAs (12):
hsa-mir-203a, hsa-mir-509-1, hsa-mir-151a, hsa-mir-1972-1, hsa-mir-124-2, hsa-mir-486-1, hsa-mir-371a, hsa-mir-663a, hsa-mir-664a, hsa-mir-124-3, hsa-mir-1184-1, hsa-mir-451a
